ZNF44
Homo sapiens, miEAA, miRTarBase mature

microRNAs (10):
- hsa-miR-3934-5p
- hsa-miR-4537
- hsa-miR-4794
- hsa-miR-552-3p
- hsa-miR-6504-3p
- hsa-miR-664a-5p
- hsa-miR-6849-3p
- hsa-miR-7151-3p
- hsa-miR-875-3p
- hsa-miR-93-3p
